Relations of Homo sapiens PKLR in curated interaction databases, through Pathway Commons

PKLR interacts with ANXA1 (IntAct) [PMID 23754495]; ARHGEF6 (BioGRID) [PMID 12006652]; BUB1B (IntAct/BioGRID) [PMID 32707033]; CIMAP1A (BioGRID) [PMID 33961781]; CLEC4G (IntAct/BioGRID) [PMID 18230642, 18624398]; CLIP1 (BioGRID) [PMID 35271311]; CPNE7 (IntAct/BioGRID) [PMID 32296183]; CUL4A (BioGRID) [PMID 32235678]; CYP4B1 (IntAct/BioGRID) [PMID 28514442]; DKK2 (BioGRID) [PMID 33961781]; DVL2 (BioGRID) [PMID 34299191]; EEF1A2 (BioGRID) [PMID 26344197]; FCER1A (BioGRID) [PMID 33961781]; ISX (BioGRID) [PMID 33961781]; KIF14 (BioGRID) [PMID 31586073]; KIF23 (BioGRID) [PMID 8524282]; LRRC3B (BioGRID) [PMID 33961781]; MRAS (IntAct/BioGRID) [PMID 28514442]; MYOC (HPRD) [PMID 16289162]; NR2C2 (BioGRID) [PMID 30463901]; NT5DC1 (IntAct/BioGRID) [PMID 26186194, 28514442]; OTUD5 (IntAct/BioGRID) [PMID 19615732]; PAICS (BioGRID) [PMID 26344197]; PAK1 (BioGRID) [PMID 12006652]; PCGF3 (BioGRID) [PMID 33961781].
PKLR interacts with PCNA (BioGRID) [PMID 20849852]; PI15 (BioGRID) [PMID 33961781]; PKM (BioGRID) [PMID 33961781]; PXN (BioGRID) [PMID 12006652]; RASL11A (BioGRID) [PMID 33961781]; RFXANK (BioGRID) [PMID 33961781]; SAV1 (IntAct) [PMID 22570112]; SBDS (BioGRID) [PMID 33961781]; SPIN4 (BioGRID) [PMID 33961781]; SRD5A2 (BioGRID) [PMID 33961781]; SRPK3 (IntAct/BioGRID) [PMID 32707033]; TFCP2 (BioGRID) [PMID 31501420]; TMEM69 (BioGRID) [PMID 33961781]; TRIM23 (BioGRID) [PMID 35844135]; TRIM33 (BioGRID) [PMID 36261009]; TRIM72 (BioGRID) [PMID 36337049]; UBE2J2 (BioGRID) [PMID 33961781]; USP3 (IntAct/BioGRID) [PMID 19615732]; USPL1 (IntAct/BioGRID) [PMID 19615732]; WWOX (BioGRID) [PMID 24550385]; YAP1 (BioGRID) [PMID 31501420]; ZRANB1 (BioGRID) [PMID 35944360].
PKLR is affected by beta-D-fructofuranose 1,6-bisphosphate (IntAct) [PMID 14681455, 23270483].